Organism: Macaca mulatta
Source: Gene Ontology annotations
Aspect: biological process
Evidence codes: IBA biological aspect of ancestor; IEA electronic annotation

Genes annotated directly (4):
- AKT1 (AKT serine/threonine kinase 1): involved in, IEA
- CDC20 (cell division cycle 20): involved in, IBA
- CDC20B (cell division cycle 20B): involved in, IBA
- FZR1 (fizzy and cell division cycle 20 related 1): involved in, IBA

GO term: positive regulation of anaphase-promoting complex-dependent catabolic process
Any process that activates or increases the frequency, rate or extent of anaphase-promoting complex-dependent catabolic process.
Identifier: GO:1905786
Parent terms: is a positive regulation of proteasomal ubiquitin-dependent protein catabolic process; is a regulation of anaphase-promoting complex-dependent catabolic process
Regulates: positively regulates anaphase-promoting complex-dependent catabolic process
